Organism: Bos taurus
Source: Gene Ontology annotations
Aspect: biological process
Evidence codes: IBA biological aspect of ancestor; IEA electronic annotation; ISS sequence or structural similarity

Genes annotated directly (2):
- MYOC (myocilin): involved in, ISS
- ADGRG6 (adhesion G protein-coupled receptor G6): involved in, IBA

Genes annotated directly: involved in, IEA (5):
PI4KA, DAG1, SIRT2, CNTNAP1, ARHGEF10

Further genes annotated to more specific terms (4):
SOD1, NCMAP, NDRG1, PRX

GO term: myelination in peripheral nervous system
The process in which neuronal axons and dendrites become coated with a segmented lipid-rich sheath (myelin) to enable faster and more energetically efficient conduction of electrical impulses. The sheath is formed by the cell membranes of Schwann cells in the peripheral nervous system. Adjacent myelin segments are separated by a non-myelinated stretch of axon called a node of Ranvier.
Identifier: GO:0022011
Synonyms: peripheral nervous system myelination
Parent terms: is a peripheral nervous system axon ensheathment; is a myelination; part of Schwann cell development
Child terms with annotated genes: peripheral nervous system myelin maintenance (3); peripheral nervous system myelin formation (1)
